Set: GOCC_X_CHROMOSOME
Species: Mus musculus
Database: MSigDB 2026.2.Mm, GO cellular component
Description: X chromosome
Exact source: GO:0000805

Members (8):
Cdk2, Lrif1, Macroh2a1, Macroh2a2, Pcgf3, Pcgf5, Sin3b, Smchd1
